Transcription factor: MYT1L (myelin transcription factor 1 like)
Species: Homo sapiens
Database: DoRothEA, low-confidence levels D and E
Confidence scale: A (highest, curated) to E (lowest, predicted from motifs or co-expression)

Confidence E, negative mode of regulation (283):
TP53TG5, CELF3, SEZ6, CACNG8, SLC6A17, RASGRF1, SLC4A8, TUNAR, HIVEP3, CSMD3, SYT4, SPTB, SYT13, RGS7, CDH15, KCNA1, NPHS1, LHFPL4, KCNC2, KCNQ2, SLITRK5, GDA, GLB1L3, CACNA1C, PIWIL1,
IQSEC3, ZDHHC22, CPNE6, MCF2L2, LIX1, ST8SIA3, TAGLN3, DPYSL5, JPH4, RTN1, LMBR1L, SYNGR3, GABRG3, MAP7D2, RUNDC3A, MAPK8IP2, SNAP25, LENG8, ATP2B2, GDAP1L1, RBFOX3, DSCAM, RAB3B, TMEM196, NGB,
DDX25, MIR9-1HG, PDZD4, SLC6A11, SNCB, SLC8A2, FAM163A, FGF5, FSD2, AP3B2, OPRD1, PTPRN, SCN1A, TTYH1, GOLGA7B, SCN2A, KBTBD12, MAPRE3, PKD1, GRIN1, SLITRK1, XKR4, APLP1, AMER2, GFOD1,
DISP2, NDST3, LMX1B, SVOP, GPR37L1, TMEM145, ST8SIA5, CACNA1B, SAG, MAST1, SCN11A, SNAP91, NRSN1, SYN1, TMEM130, NCAN, CACNA1A, EBLN2, TRIM72, FGF14, ADD2, PRR36, PSD2, NELL2, LRRTM2,
INA, TTC9B, ELMOD1, ZNF556, GNG3, MAS1, CEP126, DRD2, CA10, CACNG4, DCX, ARHGEF9, SEPTIN3, SRRM4, GNG4, SLC7A14, INPP5F, MOBP, MAB21L3, PSD, KIF5A, ZC3H11D, KCNC1, FNDC9, CYP4F8,
CHRNB2, GDI1, CREG2, CASKIN1, TTBK1, RIMS2, SHISA9, PCSK1N, DGKB, STXBP1, CELF5, CLVS1, CAMK2B, TMEM151B, KIAA2012, SCG3, SCRT1, HRH3, MOG, ETNPPL, GTF3C6, PITPNM2, EEF1A2, SYT5, SLCO1A2,
RIIAD1, HPCAL4, SLIT1, NOL4, CELSR3, CAMKV, STX1A, SLC4A10, MYLK3, PCDHGC5, MTUS2, GRIN2B, SYT3, FBXL16, BAIAP3, ERICH3, ELAVL4, TLCD3B, SLC17A6, STMN4, GAD2, HTR5A, JPH3, ATP1B4, SV2C,
NPAP1, CRMP1, ASIC4, RALYL, ZBTB8B, KSR2, CHD5, ZFR2, TMEM132B, NEURL1, PRMT8, FBLL1, ATP1A3, GRIA2, ACTL6B, ACSL6, ELAVL3, ACER1, SYT1, NEFL, SYT12, KCNJ9, GABRG2, STXBP5L, ARK2C,
CA5A, FAXC, KCNJ6, SEZ6L, BEX1, CFAP74, SLC12A5, CCDC158, CDH7, HAP1, MYT1, PRKCG, NCAM1, ATP2B3, GSG1, TMEM59L, FRRS1L, ATCAY, KIR3DX1, GPR176, CDH18, UNC79, SLC22A17, KIAA0319, PAK3,
MGAT4C, CDK5R2, NRXN1, ACBD7, ARPP21, XKR7, GAD1, KIF1A, DGKI, CALY, SULT4A1, CTNNA2, SYT16, HPCA, SCG2, OLFM3, PTGES3L, FOXG1, CHGB, SHISA7, TRPM3, AMER3, SYCP1, FUT9, PROSER3,
TMEM212, GPM6A, UNC80, CACNA1D, EPCIP, SLC36A2, CNIH2, RXRG, CTNND2, SLC15A1, CARMIL3, VWA7, OGDHL, SLC3A1, L1CAM, TUBB4A, CEND1, TNR, RPH3A, CPLX2, CACNA1E, CADPS, DNAAF1, PNMA2, BSN,
EXD1, FAM131A, SCN8A, CELF4, GAP43, TMEM179, CLVS2, UNC13A
